Organism: Caenorhabditis elegans
Source: WormEnrichr library GO Biological Process GeneRIF
Set type: genes linked to the term through PubMed papers that mention both

Genes (41):
top-3A, mdf-1, plk-1, cep-1, air-2, exo-3, chk-2, mrg-1, zhp-3, hus-1, hsr-9, egl-1, polh-1, cul-2, spr-5, polk-1, cdc-25.3, mrt-2, lrr-1, fncm-1, san-1, bub-3, clk-2, apn-1, rpa-1,
rad-51, fzy-1, atm-1, fcd-2, drh-3, ced-4, akt-1, chk-1, sun-1, him-6, msh-4, ztf-8, ndx-2, plk-2, wrn-1, cdk-1

Gene list: DNA damage checkpoint (GO:0000077)
